# glucosidase II complex

Organism: Drosophila melanogaster
Source: Gene Ontology annotations
Aspect: cellular component
Evidence codes: IBA biological aspect of ancestor; ISS sequence or structural similarity

A heterodimeric complex that catalyzes the trimming of glucose residues from N-linked core glycans on newly synthesized glycoproteins.

Genes annotated directly (2):
- GCS2alpha (Glucosidase 2 alpha subunit): part of, ISS
- GCS2beta (Glucosidase 2 beta subunit): part of, IBA

Identifier: GO:0017177
Parent terms: is a endoplasmic reticulum protein-containing complex; is a glucosidase complex
